Organism: Homo sapiens
Source: Harmonizome dataset GeneSigDB Published Gene Signatures
Set type: PubMedID
Association: gene-PubMedID associations by PubMedID of publication reporting gene signature
Measurement: association by data aggregation

Genes (39):
AMD1 ANP32B AURKA BIRC5 BUB1B CCND1 CDC25C CENPA CKS2 DKC1 EXO1 FEN1 FOXM1 HMGCR HSPA8 ILF2 KPNA2 KPNB1 MAD2L1 MCM2 MPL MUC1 NXF1 PRC1 PSMD11
PTTG1 RAD51 RAD51C RAN RRM1 SFPQ TMPO TRIP13 TSN TUBA4A TUBB UNG ZNF217 ZWINT

Gene list: 15171711-Table6
Study: PMID:15171711
Link: http://genesigdb.org/genesigdb/signaturedetail.jsp?signatureId=15171711-Table6
